Compound: Pirinixic acid
Species: Homo sapiens
Database: DSigDB
Evidence: PubChem bioassay activity

Targets (10):
- ALDH1A1 (aldehyde dehydrogenase 1 family member A1): Potency 10.0 uM
- CYP2D6 (cytochrome P450 family 2 subfamily D member 6 (gene/pseudogene)): Potency 3.1623 uM
- CYP3A4 (cytochrome P450 family 3 subfamily A member 4): Potency 6.3096 uM
- HPGD (15-hydroxyprostaglandin dehydrogenase): Potency 25.1189 uM
- NR5A1 (nuclear receptor subfamily 5 group A member 1)
- NR5A2 (nuclear receptor subfamily 5 group A member 2)
- NR6A1 (nuclear receptor subfamily 6 group A member 1)
- PPARG (peroxisome proliferator activated receptor gamma): Ratio Potency (uM) 8.7033 uM; Ratio Potency (uM) 9.33987 uM; Ratio Potency (uM) 9.52052 uM
- RORB (RAR related orphan receptor B)
- RXRA (retinoid X receptor alpha)
